Set: PKIA-AS1
Species: Homo sapiens
Database: Enrichr library lncHUB lncRNA Co-Expression
Set type: genes whose expression correlates most with the named gene across public RNA-seq samples
Resource: https://amp.pharm.mssm.edu/lnchub/

Genes (100):
- PPM1L (protein phosphatase, Mg2+/Mn2+ dependent 1L)
- CLNK (cytokine dependent hematopoietic cell linker)
- UNC13C (unc-13 homolog C)
- OR1B1 (olfactory receptor family 1 subfamily B member 1)
- CCDC144A (coiled-coil domain containing 144A)
- ELOA3P (elongin A3, pseudogene)
- MINDY2 (MINDY lysine 48 deubiquitinase 2)
- INTS6 (integrator complex subunit 6)
- ELOA2 (elongin A2)
- KRABD5 (KRAB domain containing 5)
- POU5F2 (POU domain class 5, transcription factor 2)
- GCNT7 (glucosaminyl (N-acetyl) transferase family member 7)
- ZNF99 (zinc finger protein 99)
- OCLM
- PLCZ1 (phospholipase C zeta 1)
- STPG2 (sperm tail PG-rich repeat containing 2)
- SPDYE5 (speedy/RINGO cell cycle regulator family member E5)
- TEX12 (testis expressed 12)
- INPP4B (inositol polyphosphate-4-phosphatase type II B)
- TAS2R31 (taste 2 receptor member 31)
- TAS2R46 (taste 2 receptor member 46)
- TMEM33 (transmembrane protein 33)
- ADAM20 (ADAM metallopeptidase domain 20)
- CNTNAP5 (contactin associated protein family member 5)
- BRAF (B-Raf proto-oncogene, serine/threonine kinase)
- LRRC9 (leucine rich repeat containing 9)
- RALGAPA1 (Ral GTPase activating protein catalytic subunit alpha 1)
- WDR74 (WD repeat domain 74)
- CHORDC1 (cysteine and histidine rich domain containing 1)
- RBM12B (RNA binding motif protein 12B)
- DGKI (diacylglycerol kinase iota)
- ZDHHC21 (zDHHC palmitoyltransferase 21)
- C11orf65 (chromosome 11 open reading frame 65)
- RNF152 (ring finger protein 152)
- THSD7A (thrombospondin type 1 domain containing 7A)
- ELOA3DP (elongin A3 family member D, pseudogene)
- ZBTB20 (zinc finger and BTB domain containing 20)
- UBE2Q2P16 (UBE2Q2 pseudogene 16)
- MOB1B (MOB kinase activator 1B)
- TAS2R50 (taste 2 receptor member 50)
- UBN2 (ubinuclein 2)
- ZNF493 (zinc finger protein 493)
- TYW5 (tRNA-yW synthesizing protein 5)
- ZNF852 (zinc finger protein 852)
- ARHGAP5 (Rho GTPase activating protein 5)
- ZDHHC23 (zDHHC palmitoyltransferase 23)
- PHC3 (polyhomeotic homolog 3)
- SPDYE1 (speedy/RINGO cell cycle regulator family member E1)
- HS6ST3 (heparan sulfate 6-O-sulfotransferase 3)
- SLC16A7 (solute carrier family 16 member 7)
- RGPD5 (RANBP2 like and GRIP domain containing 5)
- NFAT5 (nuclear factor of activated T cells 5)
- MSH4 (mutS homolog 4)
- ZNF141 (zinc finger protein 141)
- MTX3 (metaxin 3)
- TAS2R19 (taste 2 receptor member 19)
- TMEM161B (transmembrane protein 161B)
- MAN2A1 (mannosidase alpha class 2A member 1)
- CUL5 (cullin 5)
- FSIP2 (fibrous sheath interacting protein 2)
- TAS2R20 (taste 2 receptor member 20)
- TAS2R13 (taste 2 receptor member 13)
- ACSS3 (acyl-CoA synthetase short chain family member 3)
- ABCA5 (ATP binding cassette subfamily A member 5)
- ELOA3BP (elongin A3 family member B, pseudogene)
- ATP6V0D2 (ATPase H+ transporting V0 subunit d2)
- ZYG11B (zyg-11 family member B, cell cycle regulator)
- PKIA (cAMP-dependent protein kinase inhibitor alpha)
- SPMIP2 (sperm microtubule inner protein 2)
- CDH7 (cadherin 7)
- PDE4D (phosphodiesterase 4D)
- ZNF460 (zinc finger protein 460)
- TAS2R30 (taste 2 receptor member 30)
- ANKRD61 (ankyrin repeat domain 61)
- FAM24A (family with sequence similarity 24 member A)
- ZNF717 (zinc finger protein 717)
- AP5M1 (adaptor related protein complex 5 subunit mu 1)
- ZNF431 (zinc finger protein 431)
- GPRIN3 (GPRIN family member 3)
- EXPH5 (exophilin 5)
- KIAA1328 (KIAA1328)
- LIN7A (lin-7 cell polarity scaffold A)
- OR1L8 (olfactory receptor family 1 subfamily L member 8)
- CR1L (complement C3b/C4b receptor 1 like)
- RO60 (Ro60, Y RNA binding protein)
- SLC5A3 (solute carrier family 5 member 3)
- SYT10 (synaptotagmin 10)
- ATP6V1A (ATPase H+ transporting V1 subunit A)
- REDIC1 (regulator of DNA class I crossover intermediates 1)
- YAF2 (YY1 associated factor 2)
- ERCC6L2 (ERCC excision repair 6 like 2)
- GJA9 (gap junction protein alpha 9)
- MBD5 (methyl-CpG binding domain protein 5)
- RGPD6 (RANBP2 like and GRIP domain containing 6)
- ZNF91 (zinc finger protein 91)
- BRWD1 (bromodomain and WD repeat domain containing 1)
- ZNF483 (zinc finger protein 483)
- ZNF891 (zinc finger protein 891)
- BRWD3 (bromodomain and WD repeat domain containing 3)
- SNX13 (sorting nexin 13)
